MW Enzyme Metabolite Associations
Organism: Homo sapiens
Source: Harmonizome
Biomolecular interactions between metabolites and proteins curated from experimental studies

DPYD, TYMP, UPP1, UPP2 (Uracil)
PRDX6 (Sinapyl alcohol; A primary alcohol, being cinnamyl alcohol hydroxylated at C-4 and methoxylated at C-3 and -5. (Chemical Entities of Biological Interest Ontology, CHEBI_28813))
ALAD, HMBS (Porphobilinogen; A dicarboxylic acid that is pyrole bearing aminomethyl, carboxymethyl and 2-carboxyethyl substituents at positions 2, 3 and 4 respectively. (Chemical Entities of Biological Interest Ontology, CHEBI_17381))
AKR1C4, SRD5A1, SRD5A2, SRD5A3 (5beta-Dihydrotestosterone; A 3-hydroxy steroid that has formula C19H30O2. (Chemical Entities of Biological Interest Ontology, CHEBI_2150))
NME1, NME1-NME2, NME2, NME4, NME6 (dUTP)
ALDH3A1, COMT (Homovanillic acid; A monocarboxylic acid that is the 3-O-methyl ether of (3,4-dihydroxyphenyl)acetic acid. It is a catecholamine metabolite. (Chemical Entities of Biological Interest Ontology, CHEBI_545959))
AOX1, NNMT (1-Methyl nicotinamide)
AFMID, IDO1, IDO2, KYNU, TDO2 (N-Formyl-L-kynurenine)
ALDH1B1, ALDH2, ALDH3A2 (cis-3-Chloroacrylic acid; A 3-chloroacrylic acid that has formula C3H3ClO2. (Chemical Entities of Biological Interest Ontology, CHEBI_27397))
FCSK, FPGT (Fucose 1-phosphate)
CYP11B1, CYP11B2, CYP21A2, HSD11B1, HSD11B2 (Corticosterone; A 21-hydroxy steroid that is consists of pregn-4-ene substituted by hydroxy groups at positions 11 and 21 and oxo groups at positions 3 and 20. Corticosterone is a 21-carbon steroid hormone of the corticosteroid type produced in the cortex of the adrenal glands. (Chemical Entities of Biological Interest Ontology, CHEBI_16827))
PRDX6 (4-Coumaryl alcohol)
ALAD, ALAS1, ALAS2 (5-Amino-levulinic acid)
BST1, NAPRT, PNP (Nicotinic acid; A pyridinemonocarboxylic acid that is pyridine in which the hydrogen at position 3 is replaced by a carboxy group. (Chemical Entities of Biological Interest Ontology, CHEBI_15940))
P4HA3, PYCR1, PYCR2 (cis-3-Hydroxyproline)
ADA, ADK, AHCY, NT5C1B-RDH14, PNP (Adenosine; A ribonucleoside composed of a molecule of adenine attached to a ribofuranose moiety via a beta-N(9)-glycosidic bond. (Chemical Entities of Biological Interest Ontology, CHEBI_16335))
ALDH4A1, PRODH, PYCR1, PYCR2 (1-Pyrroline-5-carboxylic acid; A 1-pyrrolinecarboxylic acid that is 1-pyrroline in which one of the hydrogens at position 5 is replaced by a carboxy group. (Chemical Entities of Biological Interest Ontology, CHEBI_1372))
AKR1C4, AKR1D1 (7alpha,12alpha-Dihydroxy-5beta-cholestan-3-one)
AUH, HMGCL, HMGCR, HMGCS1, HMGCS2 ((S)-3-Hydroxy-3-methylglutaryl-CoA)
HPRT1, PNP, SORD (Hypoxanthine; A purine nucleobase that consists of purine bearing an oxo substituent at position 6. (Chemical Entities of Biological Interest Ontology, CHEBI_17368))
CYP51A1, DHCR24, LSS (Lanosterol; A tetracyclic triterpenoid that is lanosta-8,24-diene substituted by a beta-hydroxy group at position 3. It is the compound from which all steroids are derived. (Chemical Entities of Biological Interest Ontology, CHEBI_16521))
PTGIS (PGI2)
ITPA, NME1, NME1-NME2, NME2, NME4, NME6 (dITP)
AOC3, DDC, MAOA, MAOB (Phenylethylamine)
NT5C1B-RDH14, TK1, TYMP (Thymidine; A pyrimidine 2'-deoxyribonucleoside having thymine as the nucleobase. (Chemical Entities of Biological Interest Ontology, CHEBI_17748))
RAPSN (Icosenoyl-CoA)
HMGCR, MVK (Mevalonic acid; A dihydroxy monocarboxylic acid comprising valeric acid having two hydroxy groups at the 3- and 5-positions together with a methyl group at the 3-position. (Chemical Entities of Biological Interest Ontology, CHEBI_25351))
ADI1, IL4I1, KYAT1, KYAT3, TAT (2-Oxo-4-methylthiobutanoic acid)
CYP4F2, CYP4F3, LTA4H (LTB4)
GGCT, OPLAH (Pyroglutamic acid)
